optic nerve disease
Homo sapiens, DISEASES (Jensen lab), knowledge channel; confidence from 1 to 5

A cranial nerve disease that is located in the optic nerve.

Identifier: DOID:1891
Synonyms: cranial nerve II diseases; cranial nerve II disorder; disorder of the second nerve; Neural Optical Lesion; neural-optical lesions; Optic Disk Disorder
Parent terms: is a eye disease; is a cranial nerve disease
Child terms with annotated genes: optic atrophy (24)

Genes annotated directly (1):
- OPA3 (outer mitochondrial membrane lipid metabolism regulator OPA3): confidence 5, MedlinePlus

Genes annotated directly: confidence 4, UniProtKB-KW (9):
MT-ND2 MT-CYB PRICKLE3 MT-ND5 MT-CO3 DNAJC30 MT-ATP6 MT-CO1 NDUFS2

Genes annotated directly: confidence 5, MedlinePlus | confidence 4, UniProtKB-KW (4):
MT-ND1, MT-ND4, MT-ND4L, MT-ND6

Further genes annotated to more specific terms (10):
WFS1, NPHP4, CISD2, IQCB1, TIMM8A, CEP290, NPHP1, WDR19, SACS, SDCCAG8
